Organism: Schizosaccharomyces pombe
Source: Gene Ontology annotations
Aspect: molecular function
Evidence codes: IBA biological aspect of ancestor; IEA electronic annotation

Genes annotated directly (1):
- SPOM_SPCC1672.01: enables, IEA; IBA

GO term: histidinol-phosphatase activity
Catalysis of the reaction: L-histidinol phosphate + H2O = L-histidinol + phosphate.
Identifier: GO:0004401
Parent terms: is a phosphatase activity
